Organism: Gallus gallus
Source: Gene Ontology annotations
Aspect: biological process
Evidence codes: IBA biological aspect of ancestor; IDA direct assay; IEA electronic annotation; IMP mutant phenotype; ISS sequence or structural similarity

Genes annotated directly (8):
- USP13 (ubiquitin specific peptidase 13): involved in, ISS; IEA
- TESC (tescalcin): involved in, ISS
- MFSD1 (major facilitator superfamily domain containing 1): involved in, IEA; ISS
- GAPDH (glyceraldehyde-3-phosphate dehydrogenase): involved in, ISS
- HSP90AA1 (heat shock protein 90 alpha family class A member 1): involved in, IMP PMID:11387221; IBA
- HSF2 (heat shock transcription factor 2): involved in, IMP PMID:21813737
- CHP1 (calcineurin like EF-hand protein 1): involved in, IDA PMID:17392381
- PARK7 (Parkinsonism associated deglycase): involved in, IEA; ISS

Genes annotated directly: involved in, IEA (87):
- A0A8V0XY91
- A0A8V0Y1G7
- A0A8V0YN14
- A0A8V0ZS95
- A0A8V0ZVA9
- A0A8V1AFM6
- A0A8V1ALD4
- A1CF (APOBEC1 complementation factor)
- AAK1 (AP2 associated kinase 1)
- APOA1 (apolipoprotein AI)
- APOPT1 (apoptogenic 1, mitochondrial)
- ATM (ATM serine/threonine kinase)
- ATP1B1 (ATPase Na+/K+ transporting subunit beta 1)
- ATP1B3 (ATPase Na+/K+ transporting subunit beta 3)
- CALR (calreticulin)
- CBL (Cbl proto-oncogene)
- CBLB (Cbl proto-oncogene B)
- CCNH (cyclin H)
- CCT2 (chaperonin containing TCP1 subunit 2)
- CCT4 (chaperonin containing TCP1 subunit 4)
- CCT7 (chaperonin containing TCP1 subunit 7)
- CCT8 (chaperonin containing TCP1 subunit 8)
- CDK7 (cyclin dependent kinase 7)
- CEP63 (centrosomal protein 63)
- CLU (clusterin)
- COG3 (component of oligomeric golgi complex 3)
- COG7 (component of oligomeric golgi complex 7)
- CRTAP (cartilage associated protein)
- CRYAB (crystallin alpha B)
- CTNND1 (catenin delta 1)
- DSP (desmoplakin)
- DVL1 (dishevelled segment polarity protein 1)
- EGLN3 (egl-9 family hypoxia inducible factor 3)
- EP300 (E1A binding protein p300)
- EPHA4 (EPH receptor A4)
- GLTSCR2 (glioma tumor suppressor candidate region gene 2)
- HIP1 (huntingtin interacting protein 1)
- HIP1R (huntingtin interacting protein 1 related)
- HPS4 (HPS4, biogenesis of lysosomal organelles complex 3 subunit 2)
- HSPB1 (heat shock protein family B (small) member 1)
- HSPD1 (heat shock protein family D (Hsp60) member 1)
- IGF1 (insulin like growth factor 1)
- LAMP1 (lysosomal associated membrane protein 1)
- LAMP2 (lysosomal associated membrane protein 2)
- LOC101750560 (uncharacterized LOC101750560)
- LOC107049500 (peroxisomal biogenesis factor 19-like)
- LOC107050103 (E3 ubiquitin-protein ligase synoviolin-like)
- MCM8 (minichromosome maintenance 8 homologous recombination repair factor)
- MSX1 (msh homeobox 1)
- NAA30 (N(alpha)-acetyltransferase 30, NatC catalytic subunit)
- NCLN (nicalin)
- NLK (nemo like kinase)
- P3H1 (prolyl 3-hydroxylase 1)
- PAK4 (p21 (RAC1) activated kinase 4)
- PARK2 (parkin RBR E3 ubiquitin protein ligase)
- PDCD10 (programmed cell death 10)
- PER3 (period circadian clock 3)
- PEX6 (peroxisomal biogenesis factor 6)
- PFN2 (profilin 2)
- PHB2 (prohibitin 2)
- PIK3R1 (phosphoinositide-3-kinase regulatory subunit 1)
- PINK1 (PTEN induced putative kinase 1)
- PPP1CA (protein phosphatase 1 catalytic subunit alpha)
- PTEN (phosphatase and tensin homolog)
- PTGES3 (prostaglandin E synthase 3)
- RAB21 (RAB21, member RAS oncogene family)
- RABL3 (RAB, member of RAS oncogene family like 3)
- RASSF2 (Ras association domain family member 2)
- RPL23 (ribosomal protein L23)
- SEC16A (SEC16 homolog A, endoplasmic reticulum export factor)
- STK4 (serine/threonine kinase 4)
- STUB1 (STIP1 homology and U-box containing protein 1)
- STXBP4 (syntaxin binding protein 4)
- TAF9 (TATA-box binding protein associated factor 9)
- TELO2 (telomere maintenance 2)
- TMC6 (transmembrane channel like 6)
- TNIP2 (TNFAIP3 interacting protein 2)
- TRIM37 (tripartite motif containing 37)
- TSPAN1 (tetraspanin 1)
- UBE2B (ubiquitin conjugating enzyme E2 B)
- UFL1 (UFM1 specific ligase 1)
- USP19 (ubiquitin specific peptidase 19)
- USP2 (ubiquitin specific peptidase 2)
- USP33 (ubiquitin specific peptidase 33)
- WDR81 (WD repeat domain 81)
- WFS1 (wolframin ER transmembrane glycoprotein)
- ZNF207 (zinc finger protein 207)

Genes annotated directly: involved in, IBA; IEA (6):
CDC37 HYPK BAG3 MUL1 BAG5 BAG2

Genes annotated directly: involved in, IBA (7):
OTUD3 MUL1L CDC37L1 HSP90AB1 BAG4 GPS1 BAG1

GO term: protein stabilization
Any process involved in maintaining the structure and integrity of a protein and preventing it from degradation or aggregation.
Identifier: GO:0050821
Synonyms: positive regulation of protein stability; protein stabilisation
Parent terms: is a regulation of protein stability
